microRNA set: HHEX
Species: Homo sapiens
Database: miEAA, NPInter mature

microRNAs (3):
- hsa-miR-4328
- hsa-miR-192-3p
- hsa-miR-145-3p
